positive regulation of neuron projection arborization
Sus scrofa, Gene Ontology annotations

Any process that activates or increases the frequency, rate or extent of the process in which the anatomical structures of a neuron projection are generated and organized into branches.

Identifier: GO:0150012
Synonyms: positive regulation of neurite arborization; positive regulation of neurite branching; positive regulation of neuron projection branching
Parent terms: is a positive regulation of cell projection organization; is a positive regulation of developmental process; is a regulation of neuron projection arborization
Regulates: positively regulates neuron projection arborization
Aspect: biological process
Evidence codes: IEA electronic annotation

Genes annotated directly (3):
- MAP3K13 (mitogen-activated protein kinase kinase kinase 13): involved in, IEA
- ME3 (malic enzyme 3): involved in, IEA
- WNT5A (Wnt family member 5A): involved in, IEA
